Gene set: dissemination
Species: Homo sapiens
Database: Harmonizome dataset GeneRIF Biological Term Annotations
Set type: biological term
Association: gene-biological term associations from literature-supported statements describing functions of genes
Measurement: association by literature curation

Genes (178):
ABCC1, ABI3, ACTA1, ACTN4, AGR2, ANGPT1, ANXA1, ANXA2, ANXA4, APBB1IP, APLP1, ARAP3, ASAP1, AURKA, BMP2, BRCA1, BST2, C1QBP, CASP3, CASP6, CAST, CBLB, CCR5, CCR6, CCR7,
CD151, CD209, CD274, CD4, CD44, CD5, CDCP1, CDH1, CDH3, CDX2, CEACAM5, CGB3, CLEC1B, CLEC4M, COL18A1, CSNK2A1, CTNNB1, CTSB, CTSD, CX3CR1, CXADR, CXCL12, CXCR4, DOCK1, DPP4,
DSG1, EFNB2, EGFR, EPHB4, ERBB2, ERBB3, FNBP1L, FRAT1, FUBP1, GAS1, GLB1, GNA13, GNRH1, GSTP1, HGF, HIF1A, HOXA9, HPSE, ID1, IFNA2, IGF1R, IGF2, IGF2BP3, IGFBP3, IGFBP7,
IL1B, ITGA3, ITGA4, ITGB1, ITGB4, ITGB7, ITPR3, JAG1, KHSRP, KIF2C, KIFC1, KLF6, KLK5, KRT19, KRT20, LAMA3, LAMB3, LAMC2, LGALS7, LHX2, MAP3K8, MASP2, MET, MIR149, MIR200B,
MIR21, MMP14, MMP17, MMP9, MTDH, MYO6, NECTIN1, NEWENTRY, NFKB1, NHERF2, NMU, NOS3, NOTCH1, NOTCH3, PCMT1, PDCD4, PDGFB, PDGFRB, PGK1, PLAUR, PLCG1, PLG, PLK1, PRKCE, PTEN,
PTK6, PTP4A3, PTPRA, PTPRZ1, RAC1, RAP1GAP, RECK, RELA, RELN, RET, RHOA, RHOU, ROBO4, S100A9, S100P, SDC1, SDCBP, SELPLG, SIAH2, SIX1, SLIT2, SLPI, SNAI1, STK11, STMN1,
TCF7L2, TEK, TFF3, TGFB1, TGFBI, TGFBR2, TGM2, THBD, TIMP1, TIMP3, TLR2, TMPRSS4, TNF, TNFRSF6B, TNFSF14, TP53, TPD52, TRIM5, TWIST1, TWIST2, VASH2, VCAM1, VEGFC, VHL, WNT2,
WWOX, YBX1, ZEB1
